GO term: mRNA cis splicing, via spliceosome
Species: Candida dubliniensis CD36
Database: Gene Ontology annotations
Description: The joining together, after removal of an intervening sequence composed of one or more introns, of two segments of the same RNA molecule via spliceosomal catalysis to produce an mRNA composed only of exon sequences that all came from the same primary transcript.
Identifier: GO:0045292
Synonyms: nuclear mRNA cis splicing, via spliceosome
Parent terms: is a mRNA splicing, via spliceosome
Aspect: biological process
Evidence codes: IEA electronic annotation

Genes annotated directly: acts upstream of or within, IEA (10):
- CD36_26050 (uncharacterized protein)
- CD36_21090 (U2 snRNP complex subunit)
- CD36_11810 (U2-type spliceosomal complex subunit)
- PRP3 (U4/U6-U5 snRNP complex subunit)
- CD36_17600 (uncharacterized protein)
- CD36_10580 (uncharacterized protein)
- DBR1 (RNA lariat debranching enzyme)
- CD36_04540 (uncharacterized protein)
- TRY2 (Try2p)
- CD36_41270 (uncharacterized protein)
